Organism: Sus scrofa
Source: Gene Ontology annotations
Aspect: biological process
Evidence codes: IEA electronic annotation

Genes annotated directly (3):
- FLCN (folliculin): involved in, IEA
- FNIP1 (folliculin interacting protein 1): involved in, IEA
- MTOR (mechanistic target of rapamycin kinase): involved in, IEA

GO term: negative regulation of lysosome organization
Any process that stops, prevents or reduces the frequency, rate or extent of lysosome organization.
Identifier: GO:1905672
Synonyms: down regulation of lysosome organisation; down regulation of lysosome organization; down-regulation of lysosome organisation; down-regulation of lysosome organization; downregulation of lysosome organisation; downregulation of lysosome organization
Parent terms: is a negative regulation of organelle organization; is a regulation of lysosome organization
Regulates: negatively regulates lysosome organization
